CLEC1A (Homo sapiens): relations recorded in curated interaction databases

CLEC1A interacts with CCPG1 (IntAct/BioGRID) [PMID 26186194, 28514442]; CERS4 (IntAct/BioGRID) [PMID 32296183]; CLEC12A (IntAct/BioGRID) [PMID 32296183]; CREB3 (IntAct) [PMID 31515488]; DENND10P1 (BioGRID) [PMID 33961781]; FFAR2 (IntAct/BioGRID) [PMID 32296183]; FNDC9 (IntAct/BioGRID) [PMID 32296183]; GJA8 (IntAct/BioGRID) [PMID 32296183]; GPR152 (IntAct/BioGRID) [PMID 32296183]; GPX8 (IntAct/BioGRID) [PMID 32296183]; LMNA (BioGRID) [PMID 24623722]; LRRC25 (IntAct/BioGRID) [PMID 32296183]; LRRC4C (IntAct/BioGRID) [PMID 32296183]; MRPS18B (IntAct/BioGRID) [PMID 32296183]; RNF19B (IntAct/BioGRID) [PMID 32296183]; STX1A (IntAct/BioGRID) [PMID 32296183]; TRAM1L1 (IntAct/BioGRID) [PMID 32296183].